Disease: NEURODEVELOPMENTAL DISORDER WITH EPILEPSY AND BRAIN ATROPHY
Species: Rattus norvegicus
Database: Rat Genome Database disease ontology annotations
Description: This disease is an autosomal recessive disorder characterized by early-onset progressive myoclonus epilepsy with ataxia.
Identifier: DOID:9008621
Synonyms: NEDEBA
Parent terms: is a epilepsy; is a Neurodevelopmental Disorders; is a Atrophy
Evidence codes: ISO sequence orthology

Genes annotated directly (1):
- Atp6v0a1 (ATPase H+ transporting V0 subunit a1): ISO from OMIM; ISO from ClinVar PMID:25741868
